microRNA: hsa-miR-185-5p (part 1 of 2)
Species: Homo sapiens
Database: DIANA-TarBase v9

Targets supported by CLASH (2):
COPB1 SMG6

Targets supported by CLASH, HITS-CLIP (1):
MATR3

Targets supported by CLASH, HITS-CLIP, PAR-CLIP (2):
- NACC1 (nucleus accumbens associated 1)
- SET (SET nuclear proto-oncogene)

Targets supported by CLASH, HITS-CLIP, PAR-CLIP, qCLASH (1):
DCBLD2

Targets supported by CLASH, PAR-CLIP (1):
- LENG8 (leukocyte receptor cluster member 8)

Targets supported by Chimeric fragments (4):
- SLC30A4 (solute carrier family 30 member 4)
- EMD (emerin)
- IGF2BP1 (insulin like growth factor 2 mRNA binding protein 1)
- BCLAF1 (BCL2 associated transcription factor 1)

Targets supported by Chimeric fragments, HITS-CLIP (1):
- ZNF652 (zinc finger protein 652)

Targets supported by Chimeric fragments, HITS-CLIP, PAR-CLIP (2):
ARF1 SERINC1

Targets supported by Chimeric fragments, HITS-CLIP, PAR-CLIP, qCLASH (2):
EEF2 MT-CO1

Targets supported by Chimeric fragments, PAR-CLIP (2):
LRRC58, WDR43

Targets supported by HITS-CLIP (1572):
OCIAD2 GSS CYP2U1 TENM1 CITED1 FERMT1 SETD6 OSBPL1A LAMTOR1 SERPINB1 LAMB1 ENO1 RAPGEF4 C15orf40 NCEH1 MICOS10 TMEM132D H2BC21 CDK5RAP1 PRDX2 INIP NAV1 DUSP16 DLG2 RNF213
ITGA9 RFC5 SGO1 PARP6 FLI1 CEP152 DOCK6 STAC2 PLEKHG6 TAF3 ADCY2 PHTF2 CCNF ADD1 RAP2B KIF13B SPRY4 SCN3A TTF2 GLG1 OGA NBAS HIC2 RRBP1 AGGF1
PCDHGC3 SPTSSB ECD THTPA ENSG00000173366 DHX57 TOM1L2 RIMS1 NUF2 PCDHGA2 TM9SF1 EPHA7 SLITRK1 CALM2 CPNE8 FGL2 KMT5B SLC2A4 AMPH BRD8 CS CCNA1 ARHGEF3 ZZEF1 FCHO1
USP46 AADAT INTS5 AUNIP SLIT1 PARPBP RAB33B DPYD TOP1 KCNT2 PGAP4 ESRP2 ARFGEF1 HACD2 TSC1 ECPAS SEL1L RNF14 NOL4 HSP90AA1 KIF5A SPHKAP NPM1 PPM1D COLGALT1
PROX1 PIM3 NSUN5 EPC2 TGFBR3L PLCG2 YPEL2 ITCH UXS1 ACTA2 COL3A1 ETV5 HOPX KCTD8 MAPK6 SPRED1 RFXAP CORO2B INTS3 TMEM178B USP34 MAGED1 PBRM1 ARHGAP17 TRAK2
ITGAV MAPK9 FLOT1 FXYD7 MBNL2 C5orf24 CYFIP1 DMXL2 ATP5PO LSM8 MDGA2 ZBTB38 CHMP5 DIP2C ZNF654 PLTP SPOCK1 ATG2B ABCB7 EIF2AK1 ARB2A SLC71A2 SMAD5 DORIP1 ANK2
NOP2 SCG2 LMO7 ACACA ZDHHC9 MAPKBP1 PCDH9 AGL MLLT11 RNF13 LONRF2 ENSG00000262526 HS3ST5 PRR36 CHST12 LANCL3 SERINC5 EDARADD C1orf21 SF3B1 GABRA1 SLC16A6 CRYBG1 PPP3CB SLITRK4
UBE2QL1 ADAM23 WIPI2 SOX13 GRM1 CKM LTBR CSGALNACT2 PGAM1 CTSC MAGI2 FAT1 LRATD2 CDK12 ERMP1 SETBP1 ZNF319 POP1 RAI2 LTBP1 PTPN13 APMAP GRIA4 NOL3 GOLGA4
FRMD5 POSTN DLAT FAM8A1 COMMD3-BMI1 MAML3 ATXN7L3B PTPDC1 ZNF180 RAD54L2 FAT3 APOC2 CYP2R1 CDKN2AIP GALNT1 ABCA1 MID2 ADNP2 XRN2 HHIP MRPS27 ZNF706 SDCBP BRD2 STT3B
VPS37B FMN1 RIN2 FRMD4A PGAP1 SMOC1 GAP43 ATRX NLGN4Y CEBPA DESI1 LRP1B SERPINE2 DDX41 ATP6AP1 UBE2V1 LRRC57 ALKBH7 ACVR1B CBX4 PLPPR3 OGFOD1 NCOA5 VIPAS39 FOXN3
PCDHGC4 KCNN2 PES1 DERL2 KDM2B EPG5 MDGA1 DYNC1LI1 PKM PAK3 BAZ1A RBFOX2 DNAJC13 MADD LRRC8A GABBR1 TMEM167B ENSG00000258064 SVIL HECA TRAF7 TUBB3 PCDH12 KIF1B ANKRD13A
TIMM50 H2BC14 CALN1 CHL1 EFEMP1 TBL3 MCM8 MRS2 C6orf62 MAN1A2 ORMDL1 USP27X SUMO2 PTPRT OLFM3 DERL1 PHKG2 CLN3 EXOC6B EOMES MRFAP1 NCBP1 EDRF1 OAZ2 RCC2
ECI1 KLF6 FBP1 PAPOLG A2M SLC6A1 POLR3A ABHD2 TAF4 ENSG00000125695 RBL1 DLC1 ENSG00000262730 ATR CEP128 WDSUB1 CCT6A SCAF11 ATXN2 NOSIP PARD3 JUP UBLCP1 HIF1A NDUFA8
PTPRK QARS1 CEP120 ENSG00000260371 MGAT5 ENSG00000284057 ECT2 CDK2 DSP DROSHA COG6 CUL4B ARL1 AIG1 RNASEK PLOD2 ADPRM PPFIA2 DNTTIP1 GABRA2 MTA2 REEP5 H6PD TDG SLC7A2
SCRT1 NCAM2 ENSG00000285130 VPS13D CPNE6 NUCB1 PCDHGA5 KCNJ11 ZNF784 TTC3 TRIB1 PLAA DDX31 ELAPOR1 FANCL MORN4 PNLIP AMOT FLRT2 DEK ANKHD1 PDE10A PTPRG ADAMTS19 PHAF1
RNPS1 IL1B TRPM6 ZC2HC1A MARS2 PELI3 SLC17A5 ARHGAP21 GLO1 ZNF516 CENPE ATP2B2 EP400 GOLIM4 NECAB1 CFL2 UBE2N FNDC4 RABGAP1 ENSG00000258653 FGF1 TMUB1 NEGR1 DLG1 SLC23A2
NOM1 SDAD1 FRY PCDHGC5 CSNK2A1 INPP5F APP IBTK PHLDA2 KIF2A HAS2 PDE4D CPEB2 ENSG00000288674 UBE2I SNW1 TXNDC15 CASK DCTPP1 ZBTB44 WNK2 AQR IDS H2BC7 TTC7B
NUTF2 LDB1 PCLO ENTREP1 DERPC ENSG00000291313 C1orf198 ENSG00000241489 HPCA POLDIP3 STIL GOLGA7 PTK2B MTUS2 FBXL16 PRRC2B RB1CC1 ADAM17 TRIM44 TP63 RAP2A JAGN1 GLRB SLC25A30 FAM50A
SCRN1 LTN1 ELP2 MATCAP2 ENSG00000261582 SAMTOR GIGYF2 C2CD5 OXCT1 DEPDC1 B3GALT1 SPOP FAM217B FUT8 BROX ARFGAP3 STRBP DCLK1 TCF7L1 CRTC2 MYH10 NBEAL1 IRF2 RIC8A MFGE8
TXNL4B ANO10 PNP ATG9B CCNB1 DPP3 IKZF4 RHOT1 LUC7L3 MASP1 STUB1 NOVA1 GDPD1 CPT1C PEX11B PTK2 EMG1 KAZN CSMD2 CCP110 APOB HNRNPUL1 RASA1 DNAJB6 KIF21B
CD47 GRK2 ASPSCR1 ENSG00000290230 KIFC1 ZMAT1 PPP6R3 ASB3 SLC40A1 MLLT10 MCTP1 EPHX2 GJC1 SPAG6 NMNAT2 ANTXR1 SLCO2A1 CTNNA2 RGPD3 ELMOD2 RNF123 EBAG9 TPP1 HOXC11 ABCC3
MYOF CELF3 EPHA8 NRXN3 PLOD1 FAM53B SYT16 SCAI DCP1B ALKBH1 UTP20 ZC3HAV1 EIF3B STX17 DYNC2H1 STMN1 CBX2 MICU3 CAMK2D ARHGEF9 CCNI AMFR NET1 ABCA12 ZBTB18
MFHAS1 OVOL1 TMED4 AGO4 PPIP5K2 SUCO ZNF704 ENSG00000285542 CEP290 CCDC82 ATP1A2 BCAT2 KDM5A FAT4 TICRR SGTA CHD1 CHD7 TTC39C MMD HIPK3 ENSG00000266086 ZDHHC20 SEC14L1 GABRE
SOX6 DDX24 MPRIP CPS1 CDKL2 PMF1 ADCY8 ZNF276 EIF3M FUT9 KIF22 RMDN3 EVI2A USP32 TANC1 PPP1R13L ITSN2 PCDHGB4 ENSG00000285547 WDR1 ITGA4 CSNK1G2 DGKD SART3 SLC6A15
ENSG00000286235 ERBB4 TRIP12 HMOX2 BLTP3B EIF4A2 PDE12 LARP4B RHOA ZNF236 DEDD2 GABRB1 API5 PKP4 ARAP2 PPT2-EGFL8 SEZ6L2 ATG13 PCDHGB1 CDC42 LIMCH1 CNTROB LMBRD2 LOXL4 FAT2
MARCHF5 PPP1CC TIAM1 DYNC1H1 FAR1 CCNL2 RGL2 FAM76A PDE3B ZCCHC12 MBIP DST AP2A1 SLX4 VEZT PRPF38B CXCR4 ENSG00000251569 TSPAN5 VCP UBR2 WDR6 NIPBL MLDHR DIS3L2
WDR25 CCDC47 CCNY CARMIL1 CLASP1 ZDHHC15 SMURF2 SLK SOS2 PCDHGB5 NDC1 GUF1 CTDSPL SSH2 ENSG00000259522 EFR3B TEKT4 H2BC3 FAM171A1 DTNB PCNX2 MYO9A MEN1 CNTNAP2 COL5A1
LRRC41 EGR1 CNTNAP5 NR2F6 ENSG00000288699 P3R3URF-PIK3R3 ICE2 SLC11A2 MAPKAPK5 HLTF NDUFS1 ZDHHC5 LAP3 TLE4 PDE3A DKK3 RCOR1 SOX9 ALPL PHIP LRCH1 ZNF410 LGI1 TMEM59L SYT4
EXOC1 SYK SYNRG SLC6A11 GNPTAB C2orf68 REEP1 ANXA7 ENSG00000289720 CAPZB PRMT9 PIK3C3 ZNF445 PDHB CARF PSMA5 GLUD1 COL27A1 WDHD1 GFPT2 PPM1E PRUNE1 GTPBP4 ECRG4 JAK1
PDGFC COPS4 DUSP8 PATJ FIGNL1 MMGT1 ETS2 AUH RALGPS2 CKB TLN2 NIT1 TRIM8 RAB40B ACTR10 NYNRIN YIPF4 MPPED1 DNM1L YY1AP1 ENSG00000282034 TANGO6 CFAP221 HEATR5A EZH1
PHF20 BRIP1 GPAA1 CREB3L1 PI4K2A TPM3 CDC27 ZFHX2 PLXNC1 ZFAND3 SELENON PIGK CREBBP ABCC4 ZNF281 BTBD7 UCHL1 ENSG00000285000 TRAM2 CD109 ZCCHC3 DPP6 KDM1B AKAP12 RALGPS1
TMEM61 CRTC1 MAP1A ADAM22 PLXNA2 ZNF605 ENSG00000285779 GREB1 PCM1 ENSG00000258539 ARHGAP28 MTR ATP6AP2 PPP1R16B VIRMA AP1G2 TMEM132A ENSG00000284989 SP3 CDK5R1 PANX1 BLTP1 EIF2S1 COX17 SEPHS2
WSB2 TRIB2 MAPK14 MTMR4 ENTREP3 CIAO2A IQGAP1 APRT PDS5A ACTR1B RIPK2 RALGAPA2 MBD5 GRB10 RASEF KAT6B PCDHGB2 CDYL LARS1 PDGFRB CBY1 CCNB2 C16orf46 APAF1 FBXL5
GNA13 CNTN5 DNAJC6 KIAA0232 HEATR3 ZDHHC2 RPF1 ADCY1 TBL2 EHBP1 PITPNM1 GPD1L SHANK1 SMU1 PRKAG1 UGP2 IDE EFR3A TNPO3 SOBP CEP95 C22orf39 SLC25A24 MAP2 DOCK5
NCOR2 AFF3 YME1L1 NIPA2 ATP2C1 RCAN2 SLC38A2 RPS8 MAOB PGM1 ENSG00000289517 EMP1 PCDHGA1 PPID SESN1 SLC25A1 RAB8B CUL7 CCT7 FBXO9 HADH SMARCC1 TWSG1 ENSG00000285708 CADM2
HEATR5B SLC71A1 NDUFAF4 ESPN UBE3C PIK3CB TMTC1 CALCOCO2 HNRNPC BDNF CAMTA2 NDFIP1 ANKFY1 FAM193A CPB1 DMTN DDX5 PITPNA CPT1B CCDC66 RBM14-RBM4 ROCK1 BCAS3 SNAI2 TMTC3
ENSG00000261915 MGAT5B CLASP2 OTULIN KIAA0825 HPS5 PCDHGA11 PRKCE NF1 OGT RHBDL3 ALG8 PLP1 ERP44 SFMBT2 RAB34 HIVEP3 CRY2 TRAPPC11 HSPBP1 ADAMTS4 SERAC1 HERC2 ENSG00000284292 CHST10
LRCH3 CGGBP1 SPATA7 STX1B EEF1AKMT2 ENSG00000256500 ZBTB24 STK36 PTTG1IP SHROOM3 PAPSS2 LAPTM4B HMMR U2AF2 MMS19 PRKRA STOML2 DAP3 SYNE1 RGS7 DXO GDA MINDY4 NEK6 NFIX
CSNK1A1 SKP2 FGD4 VPS33A FEN1 KCNH5 SNX19 PARD3B MON2 ENSG00000256206 PRAG1 TMX2-CTNND1 STRAP ACBD3 ARSK C1QC PIP5K1A SMG5 SMAD1 PLPBP ASXL3 GOLT1B DNMBP RPL26 DDX1
MBNL3 ENSG00000283761 YTHDC1 EIF4E2 TAF1B ERN1 USF1 KLF9 USP47 TGIF2 UBE3A TBR1 NGDN RAN GPR162 MYO16 ENSG00000288841 SLC12A7 WDR26 TIGD1 CCT8 SYDE1 ATP8B1 MMADHC UNC79
CDC123 ECM1 CPLX1 PRKG2 ENSG00000267303 SATB2 SCFD1 WDR47 TTC17 MPZL2 NCOA6 WSB1 TBC1D2 PTBP2 ERBIN FHIP1A MACO1 ACOT7 POLR1A IVNS1ABP SORBS2 CDC7 INSIG2 LYRM1 C2CD3
ARHGAP31 BAMBI PRLR PCDHGA3 CLVS1 TRIM2 SLC16A14 ELOVL2 CHAF1A TMEM108 CORO7-PAM16 CDK17 OPCML ELOVL5 MAST4 TP53RK PGD SLC9A1 RABEPK M6PR MAPK10 NUP133 MAST3 DNAJC8 GOLPH3
SLC17A9 WIPI1 KLF10 PTGFRN SFT2D2 MSI1 NNT RNF141 SMARCA1 ZNF629 TIMM23 NUP107 DNAJA1 SRPK2 GRK4 NRARP TRAPPC4 SREK1IP1 GSTCD YWHAZ ZNF777 RPP14 GPX3 CHML CTIF
YAP1 SNX27 SMARCC2 ZMYM2 DIAPH3 EPOP TBCCD1 PI4K2B HNRNPLL SLC25A15 TNKS2 EXOC5 SYNM TXNIP ZNF384 RSBN1 HDAC5 SRGAP2 ARHGAP44 DNAJA4 TOMM34 FNBP4 CTSH KHDC4 VMA12
H2BC4 BNIP3L PRDM8 FGFR2 NCAPG2 MYT1 CHMP7 PIP5K1B KCNMA1 SCN8A RIC8B VAT1 TOP2B SMYD5 PCF11 MRPS18C TOR1AIP2 UTP18 ENSG00000250424 PPT2 TNFRSF1A CLU NUDT9 AK5 ENSG00000255508
CST3 KIFAP3 LEO1 AKAP6 PLCB1 KIF15 METAP1 NR4A2 NIPSNAP2 GATC RAB3GAP2 ZEB2 MXI1 BIRC2 VWF CACNA2D2 FAM131A ZFYVE21 MIEF1 CSNK1D OST4 DTX3L WASF1 ZNF618 EIF4G3
PCDHGA6 KANSL2 TTC27 ZC3H11A SPTLC2 TTC39B SYT12 FOXP1 LDLR LOC127898563 C21orf91 F2RL1 EXOC2 FOS ELAVL4 EPHA4 TRAPPC9 WARS1 DYRK4 AP2B1 WNT5A NPEPPS PRMT3 RINT1 CCDC138
PIK3IP1 CAMK2N2 ATXN7L1 ZNF512 FAF2 HMGXB3 ORC2 MAPRE2 RASAL2 PRDX6 SLC24A2 RFX3 KIAA1217 PAN3 MARCKSL1 IRX3 ITM2C ADAMTS5 PIK3CA APOC4-APOC2 KANSL1 UBXN11 IFNLR1 SERF2 PAK5
BLVRA NDUFB5 KIAA1549L PEX19 TBX20 TRIP11 GPATCH11 RYR2 IRGQ NALCN ZNF507 ARPC1A DENND4A PDZD2 C1orf216 DSCAM COL12A1 ENSG00000267261 MTHFD2 HMGXB4 CACNB2 CLOCK COQ8A N4BP2 GAREM1
BTBD8 GTF3C2 KAT2A ARL6IP6 DENND5B PI4KA MSH2 PLPP5 DNM3 ENSG00000291240 EVPL PCDHGA12 SESN3 ST3GAL3 ARHGAP11A-SCG5 DCC AP1S2 MAPT GRM7 PDIK1L NEU1 HEXIM1 CCT4 PLCXD3 SNX30
PALS2 INPP4A BBS5 ANKIB1 APPL1 SEMA6A GPR12 MOB3C TIFA WASHC4 PREB TAF9B IGFBP5 ARL4A DACT1 ARL16 ENSG00000286165 KIAA0319L LPAR3 ENSG00000285854 RNPEPL1 TDRD1 RBM27-POU4F3 SLC30A1 KATNA1
DIS3 CYB561 FGF14 ETV6 RCL1 MGA COMMD10 DCX PPFIA3 CTPS1 YWHAQ BICD1 RPS7 ANK3 STXBP5 MUC1 PTTG1 CDV3 SNX14 RELCH RBM47 EID2 MPHOSPH8 TOP2A BRCA1
COBL HYAL2 LMAN1 EDC4 ENSG00000288710 ERV3-1 ZNF644 LRP12 PCDHGA4 ENSG00000290315 MAMDC2 TRMT1L QRICH1 ECHDC1 SUPT6H PTPRD PRPS1 NCAM1 FERMT2 PCNT TRMT6 ACVR2B SLIT2 FZD7 HK2
OSBP2 PBX3 PCDHGB3 MPHOSPH9 GPI POLH RAP1GDS1 MT-ND3 TPP2 PCYOX1L ZBTB16 SNRNP70 STMN2 ENSG00000285238 ANK1 KIF5B TRA2B NEURL4 SMAD2 FNBP1L MASTL WWP1 SLC10A7 SEC24A SLC4A10
HASPIN RASSF8 SASH1 MATN2 MYH9 STAG1 BLMH CDH11 CTSD PCDHGB7 CAMK2G CDH6 FAM117B NPC1 ERMN ITGB3 TSC22D2 C5orf15 BAHD1 CTNS COP1 CDK1 TCF7L2 FBXO16 NCOA7
PLPP1 RANGAP1 VGF FN1 TLK2 SLC7A4 DENND4C CAB39 RBMS1 DNAJA2 ENSG00000198211 BCKDHB RABEP1 KLHL11 PAK1 EIF3F CTR9 ADAMTS9 ARFGEF2 TENM3 ZNF292 CTDSP2 HDAC7 GORASP2 PHF23
USP4 ERG KCNC2 TMEM271 SLC6A8 ZBTB39 PAXIP1 ST7 PIP4K2C CCDC50 RYK CREBL2 NUP54 PCDHGA9 PRCP ZSWIM6 TCP1 GAD2 GID8 ITPR1 HSF4 TACC1 NOP9 AIMP2 PDE7A
ZNF462 ZXDA VPS35 RASD1 RNF145 ANXA6 WDR17 RHBDD1 PUM2 SSBP2 XIRP1 NMT2 ATP2B4 NALF2 POLR2I CCDC9B TOGARAM1 SNX17 PLPP4 FBXO41 CMSS1 TARS1 HHEX RHOC MED17
SLC39A1 RBBP7 SPECC1 MOXD1 CENPF FAABTP VLDLR PLEKHA3 KDM4C RPS27 ENSG00000273088 LDLRAP1 PSME3IP1 ENSG00000256861 SEC23A TOX3 SLITRK5 RAI14 PCDHGA7 GPATCH8 CAMSAP1 CPLANE1 PCDHGA8 TPGS2 BAG3
NETO1 AKAP1 NLRP2 NCAPD2 ELF1 CHPT1 FADD WDR3 LSM12 CAMK2N1 ARAP3 GLB1 ITSN1 HTD2 ZFY TRRAP KCNIP4 UBE2G1 PDLIM5 NAMPT PSMB2 CANX BRWD3 TBC1D23 YKT6
FADS1 FKBP1A EXOSC6 PSD MOSMO GPN3 TVP23A SFT2D3 RTN1 TLCD5 MRC2 DNAJC7 RASL11B COBLL1 TECPR2 ACKR3 EDEM3 MOCS2 ZNF503 USP7 MSH3 NIBAN1 ATXN7L3 PPP2R5C GRM3
ENSG00000289694 ARFGEF3 PIGM DMXL1 PSMD1 ENSG00000261832 ETNK1 ZNF141 RPS6 FJX1 HAPSTR1 CBLL1 TIMM10 KMT5A AAMP TRAK1 INMT-MINDY4 LEF1 OSGEPL1 CSPP1 ENSG00000263809 ENPP5 CAMK2A RPL10A PXK
INTU MIER2 TENM2 ELMOD1 NEDD1 NUP85 NLN SERPINI1 RGS7BP UTRN RIMS2 SLC22A17 CORO7 TMEM33 SNTA1 SKIC8 ADGRL3 ABCC1 TWF2 PPP1R18 GATAD2A GSPT1

Targets supported by HITS-CLIP, Luciferase Reporter Assay (2):
- NTRK3 (neurotrophic receptor tyrosine kinase 3)
- VEGFA (vascular endothelial growth factor A)

Targets supported by HITS-CLIP, Luciferase Reporter Assay, PAR-CLIP (1):
- SREBF2 (sterol regulatory element binding transcription factor 2)

Targets supported by HITS-CLIP, PAR-CLIP (904):
AAK1, AARS1, ABCA2, ACLY, ACO2, ACSL4, ACTN1, ACTR3, ADAM10, ADAM19, ADAM9, ADD3, ADGRL1, ADIPOR1, AFDN, AFF4, AGAP1, AGFG1, AGFG2, AGO2, AGPAT3, AGRN, AHCTF1, AKAP10, AKAP11,
AKAP13, AKT1, AKT3, AMD1, AMMECR1L, ANKHD1-EIF4EBP3, ANKRD12, ANKRD17, ANKRD52, AP3B1, APC, APH1A, ARF3, ARF4, ARF6, ARFIP2, ARHGAP11A, ARHGAP32, ARHGEF7, ARID1A, ARID1B, ARID2, ARID5B, ARIH2, ARK2N,
ARL6IP1, ARL8B, ARPP19, ARRDC3, ASAP1, ASCC3, ASH1L, ASXL1, ATAD2B, ATF6, ATF7IP, ATG101, ATL3, ATN1, ATP11B, ATP1A1, ATP2A2, ATP2B1, ATP9A, ATXN1, ATXN1L, ATXN2L, AVL9, B3GNT2, BAZ1B,
BAZ2A, BAZ2B, BCAT1, BCL2, BCL2L1, BCL2L11, BCL9, BICD2, BICRAL, BIRC6, BLTP3A, BMI1, BMP2, BMPR2, BPTF, BRD4, BRPF3, BRWD1, BTBD1, BTBD3, BTG2, BTRC, BUB3, C3orf70, CABIN1,
CALM1, CALM3, CAMSAP2, CAMTA1, CAPNS1, CAV1, CBFA2T3, CBL, CBX5, CBX6, CCAR2, CCNA2, CCND1, CCND2, CCND3, CCNK, CCNT1, CCSER2, CD164, CDC23, CDC73, CDK6, CDS2, CELF1, CELSR2,
CEP350, CEP97, CERS6, CHD2, CHD6, CHEK1, CHIC2, CHTF8, CIPC, CIZ1, CKAP5, CKS2, CLPX, CLSTN1, CMAS, CMTR2, CNBP, CNNM2, CNOT11, CNOT2, CNOT4, CNOT6, CNOT6L, CNOT7, CNOT9,
COPS2, CORO2A, CPD, CPEB4, CPSF2, CREB1, CRIM1, CRTC3, CSE1L, CSF1, CSNK1G1, CSTB, CSTF1, CTDNEP1, CTDSPL2, CTNNB1, CTNND1, CTSB, CTTNBP2NL, CXXC5, CYP1B1, CYP7B1, CYRIB, DAG1, DBF4,
DCAF8, DCP2, DCTN4, DDAH1, DDX52, DDX6, DENND1A, DENND4B, DENND5A, DHX33, DICER1, DIDO1, DISP1, DOCK4, DOCK7, DOP1A, DPAGT1, DPH1, DPYSL3, DSCC1, DUSP1, DUSP5, DVL3, DYM, DYNLL2,
DYRK2, E2F2, E2F4, EFTUD2, EHF, EIF1, EIF1AD, EIF2B1, EIF2B4, EIF3A, EIF3E, EIF3H, EIF3L, EIF4G1, EIF4G2, EIF5A, EIF5AL1, EIF6, ELK1, ELK4, ELOVL4, EMC4, EMC6, EMC8, EML4,
EMP2, EMSY, ENAH, ENC1, ENSG00000249209, ENSG00000254692, ENSG00000285404, EP300, EPAS1, EPHB4, EPS8, ERAL1, ERBB3, ETF1, FAH, FAM107B, FAM120A, FAM135A, FAM168A, FARP1, FASTKD5, FBLN1, FBN1, FBRS, FBXL20,
FBXL4, FBXO3, FBXO33, FBXW11, FBXW2, FCHO2, FDFT1, FEM1B, FEM1C, FHIP2A, FHL2, FITM2, FLAD1, FLII, FLOT2, FLT1, FNDC3A, FNDC3B, FOXJ2, FOXK1, FOXN2, FOXP4, FRMD6, FSTL1, FUBP3,
FYTTD1, FZD3, G3BP1, GAA, GABARAP, GALNT2, GATAD2B, GBF1, GCN1, GFPT1, GGNBP2, GJA1, GLCCI1, GLTP, GMFB, GNA12, GNG12, GOLGA3, GON4L, GPBP1, GRAMD2B, GRB2, GRINA, GSK3A, GSK3B,
GTF3C4, GYS1, H2BC5, HADHA, HBP1, HECTD1, HGSNAT, HID1, HIF1AN, HIPK1, HIRA, HIVEP2, HMG20A, HNRNPA0, HNRNPF, HNRNPL, HP1BP3, HSPA8, HSPA9, HSPD1, HSPH1, HTT, HUWE1, HYCC2, IARS1,
ICMT, IER5, IFNAR1, IGF2BP2, IGF2R, ILRUN, INAVA, INO80, INO80D, INSIG1, INSR, INTS1, INTS2, IP6K1, IPO7, IREB2, IRF2BP2, ITGA2, ITPRID2, ITPRIP, JARID2, JUNB, KAT6A, KAT7, KDELR1,
KDM1A, KDM2A, KDM3A, KDM3B, KDM4A, KDM5B, KDM6B, KIAA1549, KIF11, KIF1A, KIRREL1, KLF12, KLF2, KLF4, KLHDC10, KLHL29, KMT2A, KMT2B, KMT2C, KMT2D, KPNA3, KPNB1, KRTCAP2, LARP1, LATS1,
LCOR, LCORL, LDHB, LEPROT, LETM1, LIG3, LIMD2, LIN7C, LMNB1, LPCAT1, LRCH4, LURAP1L, LUZP1, LYN, MACF1, MACROD2, MACROH2A1, MAF1, MAGED2, MAML2, MAMLD1, MAN2A1, MAP1B, MAP4K4, MAP7D1,
MAPK1, MAPK1IP1L, MARCHF6, MARK2, MAT2A, MAZ, MBD6, MBNL1, MCM3, MCMBP, MDM4, MED1, MED13, MED23, MED24, MEF2A, MEF2C, MEGF9, MEMO1, MEST, MGAT2, MIDEAS, MINK1, MKLN1, MLEC,
MLLT1, MN1, MOB1A, MOCOS, MORC2, MORC3, MORF4L2, MRPL42, MRPL48, MRPS18B, MSH6, MSI2, MSL1, MSL2, MSN, MTCL2, MTMR10, MTMR2, MTMR3, MTPN, MTX3, MYBL1, MYCBP2, MYO1B, MYO1C,
N4BP2L1, NAA25, NAA30, NAA50, NAT10, NCOA1, NCOA2, NCOA3, NDRG1, NDRG3, NFAT5, NFATC3, NFE2L1, NFE2L2, NFIA, NFIC, NFKBIZ, NIF3L1, NLE1, NLGN1, NMT1, NOTCH2, NPNT, NPTN, NR3C1,
NR4A1, NRIP1, NRP1, NSD1, NSD2, NUCKS1, NUDCD3, NUFIP2, NUMB, NUP153, NUP188, NUP205, OAS2, ORC5, ORMDL3, OSBP, OSBPL3, OSBPL8, OXA1L, OXSR1, PABPC1, PAFAH1B3, PAICS, PAK2, PAK6,
PALLD, PALM2AKAP2, PAN2, PAPOLA, PARP14, PATL1, PAWR, PCBP1, PCBP2, PCDHGA10, PCDHGB6, PCNA, PCNX1, PCNX3, PCNX4, PDCD11, PDCD4, PDIA3, PDIA6, PDSS2, PDZD8, PEAK1, PEDS1-UBE2V1, PEG10, PEX13,
PFKFB2, PHF3, PHLDB2, PHLPP2, PIAS1, PIGO, PIK3R3, PIK3R4, PIM1, PIP4K2A, PJA2, PKN2, PLAGL2, PLEC, PLEKHF2, PLK2, PLP2, PLPPR2, PLS3, PLXNA1, PMM2, PNISR, PNN, POGZ, POMK,
POU2F1, PPARGC1B, PPIB, PPP1R10, PPP1R12A, PPP2CB, PPP2R1B, PPP2R5E, PPP3CA, PPP4R1, PPP4R2, PPP6C, PRDM2, PRDM4, PRDX1, PRELID3B, PREPL, PRKAA1, PRKAR2A, PRKDC, PRNP, PROSER1, PRP4K, PRPF19, PRPF8,
PRR11, PRR14L, PRRC2A, PRRC2C, PSAP, PSMA1, PSMA3, PSMB1, PSMB3, PSMB4, PSMB7, PSMB8, PSMC4, PSMC5, PSMD11, PSMD12, PSMD13, PTBP1, PTBP3, PTCH2, PTEN, PTP4A2, PTPN14, PTPRF, PTPRJ,
PUM1, PURB, PYGO1, PYROXD1, QSER1, QSOX1, R3HDM1, RAB11FIP1, RAB2A, RAB30, RAB40C, RAB5A, RAB5B, RAB7A, RABGAP1L, RAD1, RAE1, RAF1, RALGAPB, RAPGEF1, RARA, RARS1, RASA2, RAVER1, RBBP4,
RBBP6, RBM12, RBM14, RBM23, RBM27, RBM33, RBSN, RC3H1, RC3H2, RELA, RELN, REST, RFX7, RHOB, RICTOR, RIF1, RNF19A, RNF7, RNPEP, RO60, ROR1, RORA, RPRD1A, RPRD2, RPS6KA3,
RRAGC, RRAS2, RREB1, RSBN1L, RSF1, RSU1, RUFY3, SAMD4B, SAR1A, SBDS, SBNO1, SC5D, SCAF8, SCAMP1, SCAMP2, SCN2A, SDHB, SEC24C, SEC61A1, SECISBP2L, SEH1L, SEMA3C, SENP5, SERP1, SETD2,
SETD5, SF1, SF3B2, SF3B4, SFN, SFSWAP, SFT2D1, SGMS1, SH3RF1, SHOC2, SIK3, SIMC1, SIN3A, SIPA1L1, SIPA1L2, SIX1, SIX4, SLAIN2, SLC12A2, SLC16A1, SLC20A1, SLC25A13, SLC25A19, SLC25A28, SLC29A1
